# response to ischemia

Organism: Bos taurus
Source: Gene Ontology annotations
Aspect: biological process
Evidence codes: IEA electronic annotation; ISS sequence or structural similarity

Any process that results in a change in state or activity of an organism (in terms of movement, secretion, enzyme production, gene expression, etc.) as a result of a inadequate blood supply.

Genes annotated directly (1):
- ABRAXAS2 (abraxas 2, BRISC complex subunit): involved in, ISS; IEA

Genes annotated directly: involved in, IEA (4):
POPDC1 CSF1R NPPC NOL3

Genes annotated directly: involved in, ISS (4):
- PPIF (peptidylprolyl isomerase F)
- EGR1 (early growth response 1)
- CIB1 (calcium and integrin binding 1)
- TIGAR (TP53 induced glycolysis regulatory phosphatase)

Identifier: GO:0002931
Parent terms: is a response to stress
